Organism: Homo sapiens
Source: DSigDB
Evidence: PubChem bioassay activity

Targets (7):
- NR5A1 (nuclear receptor subfamily 5 group A member 1)
- ESR1 (estrogen receptor 1): Potency 1.2745 uM
- AHR (aryl hydrocarbon receptor): Potency 3.2013 uM
- NFE2L2 (NFE2 like bZIP transcription factor 2): Ratio Potency (uM) 24.6358 uM
- SMN2 (survival of motor neuron 2, centromeric): Potency 11.2202 uM; Potency 12.5893 uM
- CYP1A2 (cytochrome P450 family 1 subfamily A member 2)
- NR0B1 (nuclear receptor subfamily 0 group B member 1)

Compound: nabumetone
